Set: mmu-miR-653-5p
Species: Mus musculus
Database: Enrichr library miRTarBase 2017
Set type: experimentally supported targets of a microRNA
Resource: http://mirtarbase.mbc.nctu.edu.tw/

Genes (9):
Adsl, Cd300a, Cytip, Ddo, Flrt3, Kif1a, Rara, Sox11, Zfp92
